Organism: Mus musculus
Source: miEAA, GO Annotations indirect mature

microRNAs (50):
- mmu-let-7b-5p
- mmu-miR-1187
- mmu-miR-122-5p
- mmu-miR-129-1-3p
- mmu-miR-129-2-3p
- mmu-miR-129-5p
- mmu-miR-139-5p
- mmu-miR-146a-5p
- mmu-miR-146b-5p
- mmu-miR-1897-5p
- mmu-miR-194-5p
- mmu-miR-199a-3p
- mmu-miR-19a-3p
- mmu-miR-19b-3p
- mmu-miR-24-3p
- mmu-miR-26a-5p
- mmu-miR-28b
- mmu-miR-28c
- mmu-miR-3064-5p
- mmu-miR-3085-3p
- mmu-miR-3089-5p
- mmu-miR-3106-5p
- mmu-miR-3110-5p
- mmu-miR-329-3p
- mmu-miR-3470b
- mmu-miR-3473c
- mmu-miR-3475-3p
- mmu-miR-34b-5p
- mmu-miR-362-3p
- mmu-miR-3961
- mmu-miR-466a-5p
- mmu-miR-466d-5p
- mmu-miR-466e-5p
- mmu-miR-466h-5p
- mmu-miR-466i-3p
- mmu-miR-466i-5p
- mmu-miR-466j
- mmu-miR-466k
- mmu-miR-466l-5p
- mmu-miR-466m-5p
- mmu-miR-466n-5p
- mmu-miR-466p-5p
- mmu-miR-493-3p
- mmu-miR-5114
- mmu-miR-5125
- mmu-miR-5133
- mmu-miR-541-5p
- mmu-miR-546
- mmu-miR-669m-5p
- mmu-miR-876-5p

microRNA set: skeletal muscle contraction (GO:0003009)
